GO0034185 apolipoprotein binding
Rattus norvegicus, miEAA, miRWalk GO mature

microRNAs (3):
- rno-miR-125a-3p
- rno-miR-125a-5p
- rno-miR-455-5p
